Organism: Mus musculus
Source: MSigDB 2026.2.Mm, Mammalian Phenotype Ontology

Members (103):
Abcd4, Adcy1, Aldh2, Arhgef4, Asic3, Atp1a2, B9d1, Bambi, Bbs2, Bbs4, Cacna1a, Cacna1b, Cckbr, Cd274, Cdk5, Cfap276, Clk1, Clp1, Cpe, Dlg2, Drgx, Dst, Edem3, Elmod1, Eps15l1,
Erbb3, Erbin, Esr1, Esr2, Fam110b, Fgf11, Flnc, Gabbr1, Gabbr2, Gabrr1, Grm7, Hdac2, Hoxb13, Kcnd2, Kcnip3, Kdm8, Kif1a, Kif1b, Klf7, Kmt2d, L1cam, Lpar5, Lpcat2, Madd, Map1b,
Mapk6, Mgll, Mrgprd, Musk, Myog, Myt1l, Nbea, Ndufs4, Nos2, Npas3, Nrg1, Ntrk1, Pcsk2, Pdyn, Phgdh, Pitx3, Prokr1, Prx, Ptprg, Rab18, Rnf7, Ryr1, Serpina3n, Shank3, Slc12a5,
Slc17a7, Slc38a10, Slc5a7, Slc6a9, Slc7a7, Smn1, Snap25, Sod1, Sox10, Spp1, Stac3, Stmn2, Stoml3, Tacr1, Tcf7, Tlr2, Tlr4, Tmem132e, Tmem160, Tmem17, Tmem68, Tmem87a, Trpa1, Trpv4, Tsc1,
Tshz3, Wrnip1, Xylb

Set: MP_ABNORMAL_RESPONSE_TO_TACTILE_STIMULI
anomaly in the reflex action normally induced by touch or pain
Exact source: MP:0005316
